microRNA: miR-20b
Species: Homo sapiens
Database: miRecords validated targets

Validated targets (1):
- VEGFA (vascular endothelial growth factor A): PMID 18320040
